EPHB6 (EPH receptor B6)
Homo sapiens, KEA3, GTEx.coexp library

Content: genes co-expressed with the kinase across GTEx samples

Co-expressed genes (300):
CALML5, PGLYRP4, MINK1, ACER1, APCDD1, PSAPL1, TP63, DCT, SOX21-AS1, C3orf52, DNASE1L2, VAV3, KLK7, FBXW7, ATP13A5, HNRNPA1P33, RNF39, IGFL4, IL36B, WNT3, KLC3, COL17A1, SH3GLB2, LCE2D, TET3,
CDHR1, ZNF750, MLIP-IT1, PLA2G4E, FAM234B, LCE6A, SERPINA12, CERS3, TRPV3, RGS12, CLEC2A, SDR9C7, LCE4A, LINC02067, FSTL4, RORA, CARD18, ATP6V1C2, KLF4, ACVR2A, SLC39A2, GJB3, TGM5, RTN4RL1, UGT3A2,
GAL3ST4, KPRP, KREMEN2, FGFR3, LAMB4, KPLCE, ARAP2, CAMK1D, EFNA3, BCL11B, CASP14, CPA4, SYT8, FAM110A, KRTDAP, DLX3, NIPAL4, LIPM, TUFT1, BNIPL, HELT, IL17RE, LINC01805, SGPL1, CENPP,
ASPRV1, EDDM13, ANKFN1, ALOXE3, RALBP1, IL36RN, PKP1, MLANA, CSTPP1, PERP, LINC02560, LCE1B, KRT2, CCL27, KRT14, SACK1C, POU2F3, TMPRSS13, CAMSAP3, DLK2, BAIAP2, PKP3, TFAP2A, CARD14, ADGRF4,
CAPNS2, CLDN1, C2CD4D, WNT7B, EGR3, KCTD1, TNS4, EXPH5, LORICRIN, RDH13, OR5P3, LY6G6C, ALDH3B2, ACVR1B, C6orf15, BLMH, TCHP, GSDMA, LCE1F, NLRP10, KRT80, IL37, POU3F1, TMEM45A, TYR,
LYPD6B, RARG, SPTLC3, ELMOD1, TRIM35, SP6, SDC1, SERPINB7, LINC02247, WFDC5, PAK6, DSC3, PPFIA3, LCE1C, LGALSL, TREX2, CELSR2, LYPD5, DSC1, WNT4, RAB40C, HOPX, LYSMD4, CDSN, CASZ1,
TRPM1, CST6, DEGS1, SPTSSB, ARF5, HRAS, LRIT2, VANGL2, KLRF2, PLA2G2F, IL38, JUP, FLG, LINC01550, TRIM29, FLG2, ETV3, PNPLA1, TFAP2C, RNF227, PNLIPRP3, COL7A1, CD1A, PLA2G4F, IRF6,
GRHL2, AADACL2, THEM5, DSP, ABCA12, KATNB1, HS3ST6, ARHGEF4, AHNAK2, C5orf46, CLTB, ADGRF2P, RAPGEFL1, NECTIN1, BICD2, KRT1, NKPD1, SLC46A2, TOP6BL, GAN, DSG1, ELOVL4, IGFL2, BPIFC, PITPNA,
SACK1B, SOX21, MYCL, LCE2C, PARD6G, SBSN, LIPK, LAMTOR4, SPPL3, GJB4, BCL11A, OVCH2, CWH43, LINC00640, SDR42E1, LRP4, PTPN13, TSNARE1, IFFO2, ABHD12B, ZNF385A, HR, EFNA5, LCE1A, RDH12,
UNC93A, XKRX, RIN1, DAPL1, PLCH2, FOXN1, DEGS2, DLX5, HOXC13-AS, SPTBN2, SACK1G, KRT77, LINC00511, NDFIP2, CYP4F22, PPP1R14C, IDE, RTL10, B3GNT4, EPHX3, OR5P2, SMAD5-AS1, FBXO27, PLA2G4E-AS1, KIFC2,
SERPINB5, LINC00681, KLK5, IL20RA, LCE5A, GPR87, DMKN, MCUR1, PGLYRP3, POF1B, CDS1, TMEM86A, LCE2B, WNT16, CD207, ACAD9, CTNNBIP1, ALOX12B, OVOL1-AS1, SERPINB12, CDX4, TINCR, LINC01254, KCNK7, PYDC1,
GJB5, TNFRSF19, ZNF273, TLCD3A, LRP4-AS1, VPS26B, WDR47, KRT10, ADCK2, ARHGAP32, GLTP, NECTIN4, IL20RB, PLEKHN1, PPP1R13L, GATA3, EPHB3, FGF22, KRT23, TMEM254, ANKRD35, IL36R, LGALS7, IGFL3, DGCR2
